# IGROV1 OVARY TenPx19

Organism: Homo sapiens
Source: Enrichr library CCLE Proteomics 2020
Set type: proteins with high abundance in a cell line or tissue by mass spectrometry
Resource: https://portals.broadinstitute.org/ccle

Genes (522):
ABCA3 ABCB6 ABCC4 ABHD12 ABHD14A ACAD11 ACCS ACE2 ACOX2 ACVR1B ADAM10 ADAMTS15 ADCY5 ADCY9 ADGRL2 AFAP1L2 AFG3L2 AGPAT4 AGRN AHCYL1 AIDA ALDH1L2 ALG12 AMOTL1 ANK1
ANKRD11 ANXA13 AP1S2 AP2A2 APBA3 APLP2 AQP1 ARHGEF39 ARID2 ARID3A ARID3B ARL8A ARRDC3 ARSL ASRGL1 ATP13A1 ATP5IF1 ATP7B ATP8B3 ATPAF2 AURKAIP1 BACC1 BAG2 BAIAP2L2 BAP18
BCAM BCAT2 BMERB1 BMP2K BRD1 BRD10 BRD7 BRI3BP BRSK2 BSG C1orf159 C1QTNF6 CA2 CA5B CAMK2B CAMK2D CAT CBR4 CBX6 CCAR2 CCBE1 CCDC134 CCDC149 CCNL2 CCNT2
CD320 CD81 CDC50A CDCA7 CDIPT CDKN2AIP CEACAM7 CELSR1 CES3 CFTR CHCHD1 CHD2 CHD6 CHIC2 CHKB CHP1 CHST7 CLDN1 CLDN3 CLN8 CLSTN1 CLU COBLL1 COL18A1 COL4A1
COL4A2 COL4A5 COLEC12 CPD CPNE5 CRACDL CRYM CSNK1G2 CSTF3 CTDSP1 CTH CTTNBP2 CXCR4 CXorf49 CYBA DACH1 DAPK1 DCAF12L1 DCAF5 DHX15 DHX34 DLG3 DLX2 DLX6 DMTN
DNMT3A DNMT3B DPP4 ECI1 EI24 ELOA ENTPD6 EP300 EPHB4 EPN2 ERBB4 ERP29 ESYT1 ETFDH EXT1 EXTL3 EYA3 FAM107B FAM234A FARP1 FAS FBL FBLL1 FBN1 FCF1
FGD4 FGFR4 FILIP1 FLRT3 FMO4 FOLR1 FOXC1 FRAS1 FRMD4B GANAB GATB GCSH GDA GDPD1 GGT7 GJC1 GKAP1 GLA GLDC GLIS3 GLS2 GLUD1 GNAI1 GNAQ GNAS
GNB1 GNB2 GNB3 GNG5 GPAA1 GPAT3 GPAT4 GPC1 GPC4 GPRC5B GPRC5C GPX7 GRAMD1C GTF2H5 GTF3C3 H1-1 H1-6 H2AX H2BC11 H2BC14 HACD3 HEXIM2 HGFAC HKDC1 HMBOX1
HMGCL HMGXB4 HNF1B HOXB6 HOXB9 HOXD8 HOXD9 HSPA12A HSPG2 HYAL2 ICAM2 ICOSLG IER5 IFITM3 IL17RC IL1R1 INAVA INPP5A INSR INTS14 INTS8 INVS IRX5 ITGB8 ITPRIP
JAG1 JAGN1 KANK1 KBTBD6 KCNK1 KCNV2 KCTD1 KCTD15 KIAA0513 KIAA1958 KIRREL1 KNOP1 LAMA5 LAMB1 LAMB2 LAMC1 LARP7 LEPROTL1 LGR4 LIAS LIN28A LIPG LLGL2 LMO4 LRIG2
LRP6 LRPPRC LRRC31 LRRC41 LRRK2 LYN LYRM9 LZTS1 MAD2L1BP MAK16 MAN1A2 MAP6 MARS2 MCU MECOM MECP2 MECR MFHAS1 MGAT3 MICU1 MIEF1 MIMS2 MLLT3 MMAA MMP15
MNX1 MPC2 MRPS14 MRPS33 MTA3 MTPAP MYCBP2 MYSM1 NACC1 NACC2 NAPB NAPEPLD NCAM1 NDC1 NDUFA9 NDUFAF7 NELFCD NELL1 NFIL3 NHS NID2 NLGN2 NOC2L NOP56 NOP58
NOSTRIN NOTCH1 NR2F2 NRCAM NRM NSUN4 NSUN7 NTN4 NTRK2 NUP107 NUP133 NUP160 NUP205 NUP210 NUP85 OSGEPL1 OSTC OXSM P4HA1 PACSIN3 PADI1 PARD6B PARD6G PAX8 PBX2
PCDH20 PDC PDCD11 PDE6C PDE8A PDZD2 PECAM1 PELI3 PEX12 PGM5 PHKA2 PHLDB1 PIPOX PIWIL2 PLCB2 PLCXD1 PLOD1 PLXND1 PNMA8A POGK POGLUT2 POLR2G POMGNT2 PPP1R9A PPP3CC
PRCP PRDM16 PRKAA2 PRKCI PRKCZ PRODH PRPF31 PRPF38B PRXL2A PSAPL1 PSG3 PTPN3 PTPRB PTPRJ PVR QPRT QTGAL RAB17 RAD17 RAP1A RAP1B RAP2A RASA2 RBMXL2 RBPMS
RCOR2 REEP4 REM1 RESF1 REST RNASET2 RNF2 RNFT2 RPL22L1 RRAS2 RRP9 RSBN1 SALL1 SAYSD1 SCAMP2 SCARA3 SCIN SCNN1B SDC2 SEMA4D SEMA4G SENP3 SESTD1 SFMBT1 SGCE
SGSM2 SHISA2 SHOC2 SHPRH SHROOM3 SIRT1 SKI SLC12A4 SLC1A1 SLC22A3 SLC25A1 SLC25A16 SLC25A30 SLC26A11 SLC26A2 SLC34A2 SLC37A4 SLC38A1 SLC39A4 SLC3A1 SLC4A2 SLC4A7 SLC4A8 SLC66A2 SLC8A1
SLCO3A1 SLCO4A1 SMIM1 SNAPC1 SNRPB2 SNRPE SNTA1 SOD3 SORCS2 SOX17 SPANXC SPON1 SPP1 SPRY1 SPRY2 SPTLC2 SQLE SREBF2 SRSF12 SSBP4 STX3 STX8 STXBP2 SUCLA2 SUGP2
SULT1B1 SUMF2 SYTL1 TBC1D20 TBC1D25 TBL1X TEC TFDP2 TGFBR2 TGFBR3 THOC2 TIMM17B TLCD3A TLE3 TLN2 TLNRD1 TM7SF2 TMCC3 TMED1 TMEM185B TMPRSS11E TNFSF9 TNKS TOPORS TRPC6
TRPM6 TSHZ2 TSPAN14 TSR2 TTC19 TXNDC12 TYW3 UBTF UBXN4 UBXN8 USP46 UTRN VARS2 VEGFC VEZF1 VKORC1 VWA1 VWA3B WDR20 WDR87 WDR91 XIRP2 XK XPC ZBED1
ZBTB10 ZBTB4 ZBTB40 ZC3HC1 ZDHHC6 ZFYVE9 ZHX2 ZHX3 ZMYM3 ZNF22 ZNF227 ZNF302 ZNF33A ZNF512B ZNF518A ZNF526 ZNF552 ZNF600 ZNF618 ZNF627 ZNF652 ZSCAN9
